Organism: Aspergillus nidulans FGSC A4
Source: Gene Ontology annotations
Aspect: biological process
Evidence codes: IBA biological aspect of ancestor

Genes annotated directly (1):
- ANIA_01396: involved in, IBA

GO term: glycerol-3-phosphate shuttle
The process of transferring reducing equivalents from NADH in the cytosol into the mitochondria via glycerol-3-phosphate. Cytosolic glycerol-3-phosphate dehydrogenase uses NADH to convert dihydroxyacetone phosphate (DHAP) to glycerol-3-phosphate (G3P) in the cytosol; G3P then diffuses into the mitochondria where mitochondrial glycerol-3-phosphate dehydrogenase uses FAD to convert G3P back to DHAP; the electrons on the reduced FADH2 are then available for use in the electron transport chain, and DHAP returns to the cytosol to complete the cycle.
Identifier: GO:0006127
Synonyms: glycerol phosphate shuttle; glycerophosphate shuttle
Parent terms: is a NAD+ metabolic process
